Organism: Canis lupus familiaris
Source: Gene Ontology annotations
Aspect: molecular function
Evidence codes: IEA electronic annotation

Genes annotated directly (1):
- DPH7 (diphthamide biosynthesis 7): enables, IEA

GO term: diphthine methylesterase activity
Catalysis of the reaction: diphthine methyl ester + H2O = diphthine + H+ + methanol.
Identifier: GO:0061685
Parent terms: is a carboxylic ester hydrolase activity
